Organism: Homo sapiens
Source: GenCC gene-disease validity submissions

Genes (1):
- IGSF3 (immunoglobulin superfamily member 3): limited (unknown, Labcorp Genetics (formerly Invitae)) PMID:24372406; supportive (autosomal recessive, Orphanet) PMID:24372406

Disease: familial congenital nasolacrimal duct obstruction
Identifier: MONDO:0007871
